abscisic acid binding
Arabidopsis thaliana, Gene Ontology annotations

Binding to abscisic acid, a plant hormone that regulates aspects of plant growth.

Identifier: GO:0010427
Parent terms: is a isoprenoid binding; is a monocarboxylic acid binding; is a hormone binding; is a alcohol binding
Aspect: molecular function
Evidence codes: IBA biological aspect of ancestor; IDA direct assay; IEA electronic annotation; IPI physical interaction; ISS sequence or structural similarity

Genes annotated directly (9):
- GPCR (G protein coupled receptor): enables, IDA PMID:17347412
- GTG1 (GPCR-type G protein 1): enables, IDA PMID:19135895
- GTG2 (GPCR-type G protein 2): enables, IDA PMID:19135895
- MLP423 (MLP-like protein 423): enables, IEA
- PYL1 (PYR1-like 1): enables, IDA PMID:19855379; ISS; IBA
- PYL3 (PYR1-like 3): enables, IDA PMID:22579247; IDA PMID:23844015; ISS; IBA
- PYL5 (Polyketide cyclase/dehydrase and lipid transport superfamily protein): enables, IDA PMID:19624469; IDA PMID:23844015; IBA
- PYR1 (Polyketide cyclase/dehydrase and lipid transport superfamily protein): enables, IDA PMID:19407142; IBA
- RCAR1 (regulatory component of ABA receptor 1): enables, IDA PMID:19407143; IDA PMID:23844015; ISS; IBA

Genes annotated directly: enables, ISS; IBA (9):
PYL10 PYL11 PYL12 PYL13 PYL2 PYL4 PYL6 PYL7 RCAR3

Shown not to apply (1):
- FCA (flowering time control protein FCA): enables, IDA PMID:19078995

Complexes and other annotated entities (4):
- PYL1 ABA receptor complex: enables, IDA PMID:19893533
- PYL2 ABA receptor complex: enables, IPI PMID:19893533
- PYL3 ABA receptor complex: enables, IPI PMID:22579247
- PYR1 ABA receptor complex: enables, IPI PMID:19898494
